Hereditary pancreatitis
Homo sapiens, Comparative Toxicogenomics Database

Identifier: MESH:C537262

Marker or mechanism genes (5):
- CFTR (CF transmembrane conductance regulator): OMIM 167800
- CTRC (chymotrypsin C): OMIM 167800
- PRSS1 (serine protease 1): PMID 8841182
- PRSS2 (serine protease 2): OMIM 167800
- SPINK1 (serine peptidase inhibitor Kazal type 1): OMIM 167800
